foot
Homo sapiens, Harmonizome dataset TISSUES Text-mining Tissue Protein Expression Evidence Scores

1: The terminal part of the vertebrate leg upon which an individual stands. 2: An invertebrate organ of locomotion or attachment; especially: a ventral muscular surface or process of a mollusk. (BRENDA Tissue and Enzyme Source Ontology, BTO_0000476)

Set type: tissue
Association: protein-tissue associations from automated text-mining of biomedical literature
Measurement: association by text-mining

Genes (669):
MYBPC1, INS, CS, DNAH8, DMD, ACVR1, ATIC, MSTN, CACNA1S, ACHE, FBXO32, ATP2A1, TBC1D1, ZFPM1, LGI4, MYL12A, TTN, MYOD1, PYGB, PYGL, AMIGO2, PYGM, TRIM63, IGF1, QDPR,
CST7, MYOG, BAG2, RYR1, UCP3, CARD16, TBC1D4, PFKM, AKT1, BCHE, SGCA, SLC16A4, CASQ1, PRKAB1, SLC16A3, HK1, MYH6, ACACB, PVALB, MSH4, INSR, RPAIN, MDH2, CKM, MDH1,
CAPN3, MSX2, FGFR2, LMBR1, TPM1, MYH13, TOE1, EP300, FKBP1A, MSX1, CASQ2, BAG1, SYPL2, NR3C1, GPR15, IRS1, LIPG, LRRC41, ATP2A2, MYL1, CTSB, CAPN2, CA3, TNNT2, HOXA13,
DPP7, CDY2A, SOD2, TPSB2, LEP, TPM2, UTRN, SLC16A1, MAU2, BMP4, ENO3, NFAM1, NIPSNAP2, PKLR, PPARG, MYH1, UBE2H, LCA10, SLC29A3, POMC, SLN, ALPP, FOXO1, CREBBP, SUPT4H1,
MYLK2, NAA11, JMJD6, CTRL, RPS6KB1, CALCA, ADAM22, PKM, NOG, TCF15, CDY1B, CAB39L, CAT, MYF6, TNNC2, PPARGC1A, ANKLE2, MB, RBPJ, ALPG, ALPL, CNTF, DAG1, KRT9, MYRF,
PRX, NOS1, HOXD12, RDH11, MTMR2, MMP2, MYH4, MYEF2, PRKAB2, MYL2, SRL, MLYCD, F2, DNM2, NFYB, RPTOR, CAMP, NEB, ACOT2, RPS6, TRIM47, LDHA, HADH, RYR3, SLC36A2,
HOXD13, XIRP2, KDELR1, KLHL27, FGD4, ZNF469, FAS, PMP22, GPX5, GPX4, SGCG, HAP1, UBE2E2, MEF2A, GPX1, ALB, NOS3, DLX6, GLB1, SIRT1, CHAT, PCDH18, XIRP1, KAT6B, HSPA1A,
TNF, TUFM, LAX1, FZD6, LDHB, PRDM5, HSF4, LY6D, DES, KRT34, CTSS, PKNOX1, LDHC, SH3TC2, FGF8, HINT1, CAV3, TNFRSF11A, HSPA4, AMBP, KIF7, IL6, PNMA2, CKB, POU3F1,
AR, NTF4, CSRP3, MYH2, LIPE, MTOR, FOXO3, EEF2, SRPK1, TPSAB1, MYL3, SKI, SBF2, BCS1L, VEGFA, PNPLA2, KCTD15, SHH, LPL, KNG1, PCYT1A, PDHX, ACTC1, GNPDA2, IFI30,
EEF1A1P6, CKAP2, MYOZ1, FGFR1, MEF2D, MUSTN1, KRT6B, CYP26B1, G6PD, MYH7, CYP4F22, DLX5, GRHL1, KRT31, DNAJC15, MYF5, GLI3, AKR1B1, HYLS1, PGAM2, ADAR, HP, MCAT, GCOM1, BAG5,
MYH8, TMEM18, MMP9, HK2, DOK7, TWIST1, HPR, ALDH1A2, THTPA, GLUL, REG3G, NOTCH1, TFAM, KCNJ11, ACTB, FGFR3, HMGN1, HOXD8, IRS2, YIPF1, C9, A4GALT, MYLK, HOXC13, MGAM,
MTM1, ACTG1, GGA1, TGM6, LMNA, BMP7, COX4I1, CAST, PLN, PTPN9, RUVBL2, PAX7, CLEC3B, MEF2C, NAT10, ARID1B, TAC1, DERL1, EEF1A1, EIF4EBP1, ZCCHC7, TBX15, AKT2, HSPB1, TGM1,
SELENOS, PTGS2, MTCH2, EDN1, CTSD, SERPINB6, TMEM132D, TEAD1, PRELP, STRADA, MPIG6B, PLA2G1B, CRIP1, CIDEB, PRRC2A, CTSC, LATS1, FGF2, GLYAT, CTSH, DVL1, CLTRN, IAPP, CDC16, LEPR,
MYL9, SUGP1, CASP3, GDAP1, KRT16, PLXNA2, ATP6V0C, TSKU, CFL1, KRT84, PAX6, DKK4, FIG4, CRAT, EGR2, SLC2A1, CRYAB, FXYD1, HBA2, SH2B1, SIVA1, AP1M2, RCN1, PFKL, GDF5,
NEBL, CHRDL2, COX5A, CHD1L, BTD, RXRA, SNCG, EFNB1, TGFBR1, ZBTB7A, MFRP, TGM5, TEAD2, COL11A2, PIAS2, NR2F6, ACVR1C, BEAN1, ACAP3, KRT6A, SMS, DPT, COL11A2P1, TOP3A, OLFM4,
HSD17B4, HOXD10, RPGRIP1L, P2RX3, WRNIP1, MT1A, SHB, APLP1, SELENON, FNDC3A, CHIA, LSR, SOX18, CHST14, DYNLL1, CBLIF, LAMA3, KRT81, FHL1, PER1, CRNN, ALOX15B, VASP, HNRNPU, ZC3H12D,
PTPN2, IL1B, FLNA, GNAS, CAPN15, LGI1, SPDEF, FAM120A, IGLV2-8, BTNL2, CDON, FGF4, BOC, NPS, MAVS, FOXRED1, SNAP25, MBP, KRT86, LTA4H, HM13, WRN, MLNR, EPHA3, KRT75,
LPIN1, PCSK2, ARSB, DBT, SLITRK1, ANKLE1, MLC1, SEM1, S100A10, RHEB, PALS1, DMRTA1, NR1I2, SULF1, DCD, OR4F29, ENPP1, GPR176, CDC20, VAPA, OPN4, PRL, PPIG, MLX, LMNB1,
BMPR1B, H2AC20, MAGEE1, H2AC19, H2AC18, YME1L1, VSX2, TRPC5, PCSK6, PAFAH1B1, SEMA4A, COL17A1, TRDN, SOX9, NEFL, TST, SMAD6, SLC3A1, LBR, IVL, INTS11, S100A9, HSD17B1, TCHH, ERG,
PER2, CAPNS1, FABP9, DSPP, THRB, FAT1, DUSP6, IARS1, DEFB4A, CLU, PAX5, ITGA6, GREM2, LAMC2, SAG, FLAD1, RARB, HBA1, METTL13, MAZ, LAMB2, MON1A, KIT, BMPR1A, MMP8,
ANXA2, PGK1, SP6, MYOCD, IQGAP1, MMP11, CDAN1, TNC, EDNRB, HRC, PARK7, TBX4, ADAMTS3, ADAMTS1, S100A12, MAG, EXT1, TMEFF2, GGT1, ALX4, KRT14, ADAMTS5, ADGRL4, MKI67, CTSG,
COL7A1, ADAMTS4, HOXD11, RELN, BMP2, H2AC7, H2AC14, H2AC12, CBS, H2AJ, MACROH2A2, H2AC17, H2AB2, H2AB1, H2AZ2, POLI, H2AC11, MIF, TRH, H2AC8, H2AC4, ITGA2, DBH, TGFBR2, ATP2C1,
P2RX1, PRODH, MACROH2A1, VCL, SMAD5, PRTN3, P2RX2, FBN2, LAMP1, CCL7, RGMB, HEY1, RAB3D, TF, FZD1, LOX, F3, CYP11B1, COMP, ADAM10, TBX2, KCNN4, KRT5, MFN2, IMMT,
NDRG1, SALL4, IDUA, TGM4, CLDN11, NPEPPS, CHRD, FSCN3, GP2, PKD1P6, HADHA, TBX5, ADAMTS2, EFNA5, ATF3, MEFV, SRI, FSCN2, KMT2A, RNGTT, PRSS21, KRT10, MPZ, GPANK1, HSD11B1,
GATA4, COL6A1, SATB1, C1QA, KRT1, SMAD4, NDUFAB1, TNFRSF1B, AP2M1, TGFB1, CSN1S1, HOXA9, TPP2, EPHB2, PPP3CA, NPB, PTER, OSTC, CYP1A2, CCL8, ATP1A2, GABARAPL1, NFAT5, THOP1, PARP1,
PTH, MUSK, AHSG, CHAD, ADAM17, GAD2, GAST, PGC, ABCB4, CLEC2A, MAS1, HOXA1, PRNP, UST, AQP4, DBI, BMP3, JUN, LRSAM1, WTIP, EWSR1, GRN, NOB1, SHBG, MCM8,
SCN4A, SARS1, TGFB2, VIP, NSD2, EPHA4, ITGA7, SLC2A4, FBXO17, BNIP3, LAMA2, MICA, B2M, TBX3, GAPDH, AGO2, TKT, TIMP3, VCAN
